Organism: Mus musculus
Source: Enrichr library COVID-19 Related Gene Sets 2021
Set type: gene sets from coronavirus studies: infection signatures, host interactors and screen hits
Resource: https://maayanlab.cloud/covid19/

Genes (480):
Uba2 Hycc2 Shroom2 Atf3 Elfn1 Ino80 Fryl Appbp2 Socs3 Flrt3 Aff3 Vps13b Med26 ZNF844 Hdac4 Ppp1r15b Rfx7 Znrf3 Id2 Rbbp6 Zfp746 Mef2d Atf7ip Utp18 Plekhh3
Ippk Kmt2b Chac1 Sec24a Per2 Prkd2 Fam193b Usp37 Zfp827 ZNF442 Scaf4 Nuak2 Med13 Avil Bhlhe40 Acvr1 Cyld Lmtk2 Txnip Kdm7a Slc3a2 Xbp1 Dusp6 Sidt2 Hmgcr
Bcorl1 Chst11 Zfp462 Rfx3 Dusp16 Zfp608 Znfx1 Vegfa Kcnh7 Setx Xrn1 Kansl1 ZNF432 Wnk3 Klf11 Ptpn14 Insig1 Zbtb2 Nfatc2 Lipg Cep350 Cnst Etv3 Phf12 Tnfaip3
Lrch2 Creb1 Sack1g Nop2 Kmt2e Brpf1 Slc19a2 Tanc1 Zfx Ubr5 Rev3l Cd101 Zfp36l2 Ncoa6 Ppp4r3a Taf3 Clk2 Cblb Map3k2 Pprc1 Morc3 Tgif1 Dhrs2 Thap1 Snx16
Nfkb1 Ppp3cc Slc22a5 Gatad2b Nr3c1 Ddit4 Inhba Fgd4 Fnip1 Zfp507 Klf10 Baz1a Nuak1 Arid1b Egr1 Ptch1 Usp9x Spry2 Zcchc8 Pde4d Phip Myh3 Zbtb7a Phlpp2 Nedd9
Dbp Cry1 Hspa5 Rsbn1l Edn1 Herc2 Ikzf5 Pik3ca Notch1 Ccdc116 Prpf38b Atxn7l2 Csnk1g1 Zfp143 Helz Dennd1b Tmem200c Trappc8 Fos Mast4 Ep300 Ip6k1 Ets2 Camsap2 ZNF44
Foxp1 Spry1 Lrig3 Zfp521 Efemp1 Lats1 Ikzf2 Gtf2ird1 Dusp8 Zswim6 Cspp1 Ccnl1 Syndig1l Vcpkmt Plk3 Dnajc3 Prickle1 Rbm33 Pde7a Slc38a2 Srek1 Tbc1d9 Ino80d Arid5b Lats2
Rlim Amotl2 Zmiz1 Lin28b Rsbn1 Cass4 Etv6 Clcn6 Setd1a Rab30 Bcl3 Nr4a1 Slc12a4 Cep85l Brd2 Zfp36 Ier2 Klf6 Bach2 ZNF264 Rasgef1b Vezf1 Irf2bp2 Clk4 Tbc1d22b
ZNF79 Junb Atxn2 Cpeb3 Ucp3 Ddit3 Emsy Klhl15 Nr1d1 Chd8 Pcf11 Uspl1 Mmrn1 Yod1 Pla2g4c Ppargc1b Uvrag Maff Kazn Syvn1 Cnnm2 Traf4 Phlpp1 Zbtb10 Cdkl5
Chd9 ZNF292 Tenm3 Pde4b Zfp532 Fgf10 Hivep1 Ext1 Rc3h1 Slc25a25 Uap1l1 Tbx2 Gapvd1 Nr4a3 Phc3 Rrad Vwf Fndc3b Rara Adm Pde10a Arid4b Rragc Dusp1 Pnrc1
Eif2ak3 Pim3 Skida1 Crebbp Tle3 Relb Gata4 Dido1 Gna13 Fam193a Ghr Cry2 Spred1 Satb1 Kmt2a Cdk13 Bicra Dcun1d3 Pias4 ZNF274 Chst3 Edem1 Bahd1 Cited2 Shroom3
Faf2 Nol4l Sox4 Chd1 Mllt10 St6gal1 Ppp1r10 Csrnp1 Cramp1 Arid4a Togaram1 Kmt2c Dcp1a ZNF627 Tnrc6a Zfpm2 Kdm2a Dlc1 Oser1 ZNF398 Snx30 Rsrc2 Rreb1 Hivep2 Chd7
Clk1 Tet2 Myo18b E2f3 Mier3 Cdc14a Ldlr Dact1 Stard13 Cyp26b1 Mier1 St8sia5 Chd2 Fry Zfp217 Creb5 Slmap Smurf1 Eea1 Ciart ZNF101 Ubxn7 Trio TNFRSF10D Trps1
Ubr4 Zeb2 Nipbl Csf1 Fbxw7 Slc39a14 Zbtb18 Usp36 Gpat3 Fermt3 Itsn2 Ccng2 Zc3h12a Ipmk Foxn2 Otud7b Thbs1 Apc Dse ZNF675 Nfkbia Zbtb7b Gzf1 Asb7 Herpud1
Nfkbie Prag1 Gem Irs2 Rapgef2 Xpo6 Prdm1 Mxd1 Runx1t1 Virma ZNF543 Serpine1 Sik3 Rnd3 Ints6 Dusp10 Mga Ankrd17 Lcor Rictor Atp8b2 Stx11 Usp42 Frs2 Rbm15
Crebrf Slc44a2 Skil Flcn Six4 Secisbp2l Nfkb2 Tiparp Zfp202 Prex1 Zbtb21 DCAF4L1 Card9 Tnrc6c Abca1 Fosl2 Jmjd1c Arrdc3 Ankrd33b Rad52 Map1a Ptp4a1 Sh2b3 Foxo1 Pdpk1
Xirp1 Casz1 B3gnt2 Nr1d2 Nfkbiz Sox5 Smad7 Polr2h Grk5 Plk2 Ip6k3 Irx1 Lin28a Map3k14 Synj1 Mtmr3 Aff4 Kat6a Arhgap26 Rlf Cpeb4 Setd1b Erbb4 Ccdc93 Spred2
Gadd45b Sqstm1 Ythdc1 Jarid2 Rai1 Spen Trip11 Ripk4 Per1 Epha2 Fnip2 Map3k9 Ppp1r15a ZNF14 Zbtb43 Gpatch2 Setbp1 Epc1 Ube2q1 Atp6v1a Sfswap Ifrd1 Zfyve1 Zbtb11 Jun
Myc Sertad2 ZNF317 Ammecr1l Dyrk1a Susd6 Dnajb4 Rybp Rnf111 Snrk Tet3 Vldlr Setd2 Gpr19 Bcl6 Lins1 Gpbp1 Ppm1d Hes1 Mafg Fbxo28 Ajuba Rel Zfp335 Pim1
Sox6 Brd1 Nfib Hypk Lcat

Set: Top 500 upregulated genes in mouse D1 cardiomyocytes with SARS-CoV-2 infection from GEO GSE162113
Study: GSE162113
